GO term: calmodulin-dependent protein phosphatase activity
Species: Macaca mulatta
Database: Gene Ontology annotations
Description: Catalysis of the reaction: protein serine/threonine phosphate + H2O = protein serine/threonine + phosphate, dependent on the presence of calcium-bound calmodulin.
Identifier: GO:0033192
Synonyms: calcium- and calmodulin-dependent protein phosphatase activity; calcium/calmodulin-dependent protein phosphatase activity
Parent terms: is a calcium-dependent protein serine/threonine phosphatase activity
Aspect: molecular function
Evidence codes: IBA biological aspect of ancestor; IEA electronic annotation; ISS sequence or structural similarity

Genes annotated directly (5):
- PPP3CA (protein phosphatase 3 catalytic subunit alpha): enables, IEA
- PPP3CB (protein phosphatase 3 catalytic subunit beta): enables, IBA; IEA
- PPP3CC (protein phosphatase 3 catalytic subunit gamma): enables, IEA; IBA
- PPM1A (protein phosphatase, Mg2+/Mn2+ dependent 1A): enables, IEA
- PPM1F (protein phosphatase, Mg2+/Mn2+ dependent 1F): enables, ISS
